Organism: Homo sapiens
Source: Harmonizome dataset PFOCR Pathway Figure Associations 2023
Set type: pathway

Genes (11):
- DEPTOR (DEP domain containing MTOR interacting protein)
- EGF (epidermal growth factor)
- EGFR (epidermal growth factor receptor)
- IRS1 (insulin receptor substrate 1)
- MAP4K3 (mitogen-activated protein kinase kinase kinase kinase 3)
- MTOR (mechanistic target of rapamycin kinase)
- PDK1 (pyruvate dehydrogenase kinase 1)
- RALA (RAS like proto-oncogene A)
- RHEB (Ras homolog, mTORC1 binding)
- RICTOR (RPTOR independent companion of MTOR complex 2)
- TSC2 (TSC complex subunit 2)

Set: PMC2863215__F2
Regulation of mTORC signaling networks (Pathway Figure Optical Character Recognition, )
Study: PMC2863215
Link: https://pfocr.wikipathways.org/figures/PMC2863215__F2.html
